Set: regulation of telomere maintenance via telomerase
Species: Homo sapiens
Database: Harmonizome dataset GO Biological Process Annotations 2025
Description: Any process that modulates the frequency, rate or extent of the addition of telomeric repeats by telomerase. (Gene Ontology, GO_0032210)
Link: http://amigo.geneontology.org/amigo/term/GO:0032210
Set type: biological process
Association: gene-biological process associations from curated gene annotations
Measurement: association by literature curation

Genes (45):
ACD ATM CCT2 CCT3 CCT4 CCT5 CCT6A CCT7 CCT8 CTC1 CTNNB1 DCP2 DKC1 EXOSC10 FBXO4 GNL3L HNRNPA1 HNRNPC HNRNPD HNRNPU HSP90AA1 NAF1 NAT10 PARN PARP3
PIF1 PINX1 PML POT1 PTGES3 SERPINA2 SMG5 SMG6 STN1 TCP1 TEN1 TENT4B TERF1 TERF2 TINF2 TNKS TNKS2 TP53 WRAP53 XRN1
